GO term: regulation of silent mating-type cassette heterochromatin formation
Species: Saccharomyces cerevisiae S288C
Database: Gene Ontology annotations
Description: Any process that modulates the frequency, rate, or extent of heterochromatin formation at silent mating-type cassette.
Identifier: GO:0090054
Synonyms: regulation of chromatin silencing at silent mating-type cassette; regulation of silent mating-type cassette heterochromatin assembly
Parent terms: is a regulation of heterochromatin formation
Regulates: regulates silent mating-type cassette heterochromatin formation
Child terms with annotated genes: negative regulation of silent mating-type cassette heterochromatin formation (11); positive regulation of silent mating-type cassette heterochromatin formation (1)
Aspect: biological process
Evidence codes: IEA electronic annotation; IMP mutant phenotype

Genes annotated directly (3):
- FKH2 (forkhead family transcription factor FKH2): involved in, IEA
- FKH1 (forkhead family transcription factor FKH1): involved in, IEA
- BDF1 (chromatin-binding protein BDF1): involved in, IMP PMID:12620225

Further genes annotated to more specific terms (10):
CTI6, DEP1, PHO23, RPD3, RXT2, SAP30, SDS3, SIN3, WTM1, WTM2
